# Monocytopenia with susceptibility to infections ORPHA:228423

Organism: Homo sapiens
Source: Enrichr library Orphanet Augmented 2021
Set type: genes associated with a disease
Resource: http://www.orphadata.org/

Genes (101):
- ABCD1 (ATP binding cassette subfamily D member 1)
- ACTN1 (actinin alpha 1)
- AKT1S1 (AKT1 substrate 1)
- AL589743
- AMHR2 (anti-Mullerian hormone receptor type 2)
- BAHCC1 (BAH domain and coiled-coil containing 1)
- BMP6 (bone morphogenetic protein 6)
- CD151 (CD151 molecule (Raph blood group))
- CDC42EP2 (CDC42 effector protein 2)
- CDKN2C (cyclin dependent kinase inhibitor 2C)
- CPT1A (carnitine palmitoyltransferase 1A)
- CTDSPL (CTD small phosphatase like)
- DIPK1B (divergent protein kinase domain 1B)
- E2F1 (E2F transcription factor 1)
- EGFL7 (EGF like domain multiple 7)
- EIF2AK1 (eukaryotic translation initiation factor 2 alpha kinase 1)
- EPHB4 (EPH receptor B4)
- EPOR (erythropoietin receptor)
- FHL3 (four and a half LIM domains 3)
- GAL (galanin and GMAP prepropeptide)
- GAS2L1 (growth arrest specific 2 like 1)
- GATA1 (GATA binding protein 1)
- GATA2 (GATA binding protein 2)
- GATA6 (GATA binding protein 6)
- GIPC3 (GIPC PDZ domain containing family member 3)
- GMPR (guanosine monophosphate reductase)
- HBQ1 (hemoglobin subunit theta 1)
- HBZ (hemoglobin subunit zeta)
- HDGF (heparin binding growth factor)
- HHEX (hematopoietically expressed homeobox)
- HLX (H2.0 like homeobox)
- HMG20B (high mobility group 20B)
- HOXA10 (homeobox A10)
- HOXA11 (homeobox A11)
- HOXA13 (homeobox A13)
- HOXA3 (homeobox A3)
- HOXA4 (homeobox A4)
- HOXA5 (homeobox A5)
- HOXA6 (homeobox A6)
- HOXA7 (homeobox A7)
- HOXA9 (homeobox A9)
- HOXB5 (homeobox B5)
- HOXB6 (homeobox B6)
- HOXC10 (homeobox C10)
- HOXC13 (homeobox C13)
- HOXC5 (homeobox C5)
- HOXC6 (homeobox C6)
- HOXC8 (homeobox C8)
- HOXC9 (homeobox C9)
- IRAK1 (interleukin 1 receptor associated kinase 1)
- ITGA2B (integrin subunit alpha 2b)
- KAZALD1 (Kazal type serine peptidase inhibitor domain 1)
- KCTD15 (potassium channel tetramerization domain containing 15)
- KRT18 (keratin 18)
- LHX6 (LIM homeobox 6)
- LTBR (lymphotoxin beta receptor)
- MARVELD1 (MARVEL domain containing 1)
- MAZ (MYC associated zinc finger protein)
- MBOAT7 (membrane bound acylglycerophosphatidylinositol O-acyltransferase MBOAT7)
- MPP3 (MAGUK p55 scaffold protein 3)
- NECTIN2 (nectin cell adhesion molecule 2)
- NFE2 (nuclear factor, erythroid 2)
- NHERF2 (NHERF family PDZ scaffold protein 2)
- NIBAN2 (niban apoptosis regulator 2)
- NPRL3 (NPR3 like, GATOR1 complex subunit)
- NRGN (neurogranin)
- OR2B6 (olfactory receptor family 2 subfamily B member 6)
- OSBPL5 (oxysterol binding protein like 5)
- OSR2 (odd-skipped related transciption factor 2)
- PDLIM7 (PDZ and LIM domain 7)
- PEAR1 (platelet endothelial aggregation receptor 1)
- PIEZO1 (piezo type mechanosensitive ion channel component 1 (Er blood group))
- PKN3 (protein kinase N3)
- PLXND1 (plexin D1)
- PPM1F (protein phosphatase, Mg2+/Mn2+ dependent 1F)
- PRAME (PRAME nuclear receptor transcriptional regulator)
- PRDX6 (peroxiredoxin 6)
- PROSER2 (proline and serine rich 2)
- PVR (PVR cell adhesion molecule)
- RAB32 (RAB32, member RAS oncogene family)
- RAB3IL1 (RAB3A interacting protein like 1)
- RBPMS2 (RNA binding protein, mRNA processing factor 2)
- RHAG (Rh associated glycoprotein)
- SAMD11 (sterile alpha motif domain containing 11)
- SEPTIN5 (septin 5)
- SERPINB6 (serpin family B member 6)
- SLC10A3 (solute carrier family 10 member 3)
- SLC2A4RG (SLC2A4 regulator)
- SLC45A3 (solute carrier family 45 member 3)
- SMAD6 (SMAD family member 6)
- SMIM1 (small integral membrane protein 1 (Vel blood group))
- SNAI1 (snail family transcriptional repressor 1)
- SOX18 (SRY-box transcription factor 18)
- SPDYC (speedy/RINGO cell cycle regulator family member C)
- ST3GAL4 (ST3 beta-galactoside alpha-2,3-sialyltransferase 4)
- TAL1 (TAL bHLH transcription factor 1, erythroid differentiation factor)
- TBX1 (T-box transcription factor 1)
- TBX3 (T-box transcription factor 3)
- TBXA2R (thromboxane A2 receptor)
- TMED10P2 (transmembrane p24 trafficking protein 10 pseudogene 2)
- VPS37C (VPS37C subunit of ESCRT-I)
